Phenotype: abnormal horizontal basal cell of olfactory epithelium morphology
Species: Mus musculus
Database: Mouse Genome Informatics, Mammalian Phenotype annotations of single-gene genotypes
Description: any structural anomaly of the flat or angular epithelial cell with condensed nuclei and darkly staining cytoplasm containing numerous intermediate filaments inserted into desmosomes contacting surrounding supporting cells, that lie in contact with the basal lamina of olfactory epithelium
Identifier: MP:0012069
Synonyms: abnormal basal proper cell of olfactory epithelium morphology; abnormal horizontal basal cell morphology
Parent terms: is a abnormal olfactory epithelium morphology

Genes whose perturbation gives this phenotype (3):
- Trp63 (transformation related protein 63): Trp63<tm2Brd>/Trp63<tm2Brd> PMID:21677159; Trp63<tm2Brd>/Trp63<+> PMID:21677159
- Gsc (goosecoid homeobox): Gsc<tm1Pgr>/Gsc<tm1Pgr> PMID:7555718
- Ascl1 (achaete-scute family bHLH transcription factor 1): Ascl1<tm1Cbm>/Ascl1<tm1Cbm> PMID:21677159
